NEUROG3 (Homo sapiens): relations recorded in curated interaction databases

NEUROG3 interacts with ADCY6 (IntAct/BioGRID) [PMID 28514442, 33961781]; ADD3 (BioGRID) [PMID 33961781]; ARID3B (IntAct/BioGRID) [PMID 28514442, 33961781]; ASPM (IntAct/BioGRID) [PMID 28514442, 33961781]; ASS1 (BioGRID) [PMID 33961781]; ATAD3B (BioGRID) [PMID 33961781]; BHLHA15 (BioGRID) [PMID 33961781]; C1QBP (IntAct/BioGRID) [PMID 28514442, 33961781]; CCDC71L (IntAct/BioGRID) [PMID 28514442, 33961781]; CDC73 (BioGRID) [PMID 33961781]; CHCHD2 (BioGRID) [PMID 33961781]; CHCHD2P9 (IntAct) [PMID 28514442]; CSNK1D (BioGRID) [PMID 33961781]; CTR9 (BioGRID) [PMID 33961781]; CYBA (BioGRID) [PMID 33961781]; DCAF4 (IntAct/BioGRID) [PMID 28514442, 33961781]; DDX50 (BioGRID) [PMID 33961781]; DDX51 (IntAct/BioGRID) [PMID 28514442]; DDX56 (IntAct/BioGRID) [PMID 28514442]; DHX35 (IntAct/BioGRID) [PMID 28514442, 33961781]; DHX57 (IntAct/BioGRID) [PMID 28514442, 33961781]; DPYSL3 (BioGRID) [PMID 33961781]; DST (BioGRID) [PMID 33961781]; EIF1AX (BioGRID) [PMID 33961781]; EIF4E2 (BioGRID) [PMID 33961781].
NEUROG3 interacts with EME1 (IntAct/BioGRID) [PMID 28514442, 33961781]; FAF1 (BioGRID) [PMID 33961781]; FBL (IntAct/BioGRID) [PMID 28514442, 33961781]; FBXL6 (BioGRID) [PMID 33961781]; GIGYF2 (BioGRID) [PMID 33961781]; GTF3C1 (BioGRID) [PMID 33961781]; GTF3C2 (IntAct/BioGRID) [PMID 28514442, 33961781]; GTF3C3 (BioGRID) [PMID 33961781]; GXYLT2 (IntAct/BioGRID) [PMID 28514442, 33961781]; HASPIN (BioGRID) [PMID 33961781]; HERC1 (IntAct/BioGRID) [PMID 28514442, 33961781]; HES6 (IntAct/BioGRID) [PMID 28514442, 33961781]; HEXIM2 (BioGRID) [PMID 33961781]; HJURP (BioGRID) [PMID 33961781]; ID4 (IntAct/BioGRID) [PMID 28514442, 33961781]; IDH2 (BioGRID) [PMID 33961781]; KCNN4 (BioGRID) [PMID 33961781]; LAS1L (BioGRID) [PMID 33961781]; LBR (BioGRID) [PMID 33961781]; LPCAT2 (BioGRID) [PMID 33961781]; LUC7L (BioGRID) [PMID 33961781]; MAGED2 (BioGRID) [PMID 33961781]; MAP4K4 (BioGRID) [PMID 33961781]; MOGS (BioGRID) [PMID 33961781]; MRM3 (BioGRID) [PMID 33961781].
NEUROG3 interacts with MYO9A (BioGRID) [PMID 33961781]; MYO9B (IntAct/BioGRID) [PMID 28514442, 33961781]; NOL9 (BioGRID) [PMID 33961781]; NOM1 (BioGRID) [PMID 33961781]; NOP56 (IntAct/BioGRID) [PMID 28514442, 33961781]; NSUN2 (BioGRID) [PMID 33961781]; NTN1 (IntAct/BioGRID) [PMID 28514442, 33961781]; NUDT16L1 (BioGRID) [PMID 33961781]; PAF1 (BioGRID) [PMID 33961781]; PELP1 (BioGRID) [PMID 33961781]; PHF10 (IntAct/BioGRID) [PMID 28514442]; PNPLA6 (BioGRID) [PMID 33961781]; POU6F2 (IntAct/BioGRID) [PMID 32296183]; PRIM2 (BioGRID) [PMID 33961781]; PTOV1 (BioGRID) [PMID 33961781]; RBM26 (BioGRID) [PMID 33961781]; RBM27 (BioGRID) [PMID 33961781]; RECQL4 (IntAct/BioGRID) [PMID 28514442, 33961781]; REL (IntAct/BioGRID) [PMID 25416956]; RMDN2 (IntAct/BioGRID) [PMID 28514442, 33961781]; RMDN3 (IntAct/BioGRID) [PMID 28514442, 33961781]; RPL10 (BioGRID) [PMID 33961781]; RPS4Y1 (BioGRID) [PMID 33961781]; RPS4Y2 (BioGRID) [PMID 33961781]; RRP1 (IntAct/BioGRID) [PMID 28514442, 33961781].
NEUROG3 interacts with RTEL1 (IntAct/BioGRID) [PMID 28514442, 33961781]; SETX (IntAct/BioGRID) [PMID 28514442, 33961781]; SGPL1 (BioGRID) [PMID 33961781]; SLX9 (IntAct/BioGRID) [PMID 28514442]; SMPX (BioGRID) [PMID 28514442, 33961781]; SPHK2 (BioGRID) [PMID 33961781]; SRCAP (BioGRID) [PMID 33961781]; TCF12 (IntAct/BioGRID) [PMID 25416956, 25910212, 28514442, 31515488, 32296183, 33961781]; TCF3 (IntAct/BioGRID) [PMID 28514442, 33961781]; TCF4 (IntAct/BioGRID) [PMID 28514442, 32296183, 33961781]; TEP1 (IntAct/BioGRID) [PMID 28514442, 33961781]; TEX10 (IntAct/BioGRID) [PMID 28514442, 33961781]; TIGAR (BioGRID) [PMID 33961781]; TMTC4 (IntAct/BioGRID) [PMID 28514442, 33961781]; TOR4A (BioGRID) [PMID 33961781]; TRIM11 (BioGRID) [PMID 33961781]; YY1AP1 (IntAct/BioGRID) [PMID 28514442, 33961781]; ZER1 (BioGRID) [PMID 33961781]; ZFP91 (BioGRID) [PMID 33961781]; ZMYM4 (BioGRID) [PMID 33961781]; ZNF100 (IntAct/BioGRID) [PMID 28514442, 33961781]; ZNF281 (BioGRID) [PMID 33961781]; ZNF430 (IntAct/BioGRID) [PMID 28514442, 33961781]; ZNF496 (IntAct/BioGRID) [PMID 28514442, 33961781]; ZNF579 (IntAct/BioGRID) [PMID 28514442, 33961781].
NEUROG3 interacts with ZNF593 (IntAct/BioGRID) [PMID 28514442, 33961781]; ZNF638 (IntAct/BioGRID) [PMID 28514442, 33961781]; ZYG11B (BioGRID) [PMID 33961781].